Set: viral
Species: Homo sapiens
Database: Harmonizome dataset Phosphosite Textmining Biological Term Annotations
Set type: biological term
Association: protein-biological term associations by occurrence of biological term in abstracts of publications describing phosphosite on protein
Measurement: association by text-mining

Genes (120):
- HNRNPK (heterogeneous nuclear ribonucleoprotein K)
- MAPK8 (mitogen-activated protein kinase 8)
- CEBPB (CCAAT enhancer binding protein beta)
- IKBKB (inhibitor of nuclear factor kappa B kinase subunit beta)
- BCL2 (BCL2 apoptosis regulator)
- IRF7 (interferon regulatory factor 7)
- APOBEC3G (apolipoprotein B mRNA editing enzyme catalytic subunit 3G)
- PDGFRA (platelet derived growth factor receptor alpha)
- RAF1 (Raf-1 proto-oncogene, serine/threonine kinase)
- SRC (SRC proto-oncogene, non-receptor tyrosine kinase)
- NPM1 (nucleophosmin 1)
- MYCN (MYCN proto-oncogene, bHLH transcription factor)
- COL1A1 (collagen type I alpha 1 chain)
- PDCD5 (programmed cell death 5)
- TRIM21 (tripartite motif containing 21)
- OSBP (oxysterol binding protein)
- H2AX (H2A.X variant histone)
- MYB (MYB proto-oncogene, transcription factor)
- SHC1 (SHC adaptor protein 1)
- CDK9 (cyclin dependent kinase 9)
- EIF2S1 (eukaryotic translation initiation factor 2 subunit alpha)
- NCOA3 (nuclear receptor coactivator 3)
- CACNA1C (calcium voltage-gated channel subunit alpha1 C)
- SSB (small RNA binding exonuclease protection factor La)
- PRKCD (protein kinase C delta)
- IKBKG (inhibitor of nuclear factor kappa B kinase regulatory subunit gamma)
- TBK1 (TANK binding kinase 1)
- MAPK1 (mitogen-activated protein kinase 1)
- H3C1 (H3 clustered histone 1)
- JAK1 (Janus kinase 1)
- ATM (ATM serine/threonine kinase)
- EIF4EBP1 (eukaryotic translation initiation factor 4E binding protein 1)
- IRS1 (insulin receptor substrate 1)
- CAV1 (caveolin 1)
- POLR2A (RNA polymerase II subunit A)
- KCNB1 (potassium voltage-gated channel subfamily B member 1)
- STAT2 (signal transducer and activator of transcription 2)
- GSK3B (glycogen synthase kinase 3 beta)
- PTK2 (protein tyrosine kinase 2)
- CSNK2B (casein kinase 2 beta)
- MVB12A (multivesicular body subunit 12A)
- GRIA1 (glutamate ionotropic receptor AMPA type subunit 1)
- STAT5A (signal transducer and activator of transcription 5A)
- CSNK2A1 (casein kinase 2 alpha 1)
- CHEK1 (checkpoint kinase 1)
- NFKB2 (nuclear factor kappa B subunit 2)
- DGAT1 (diacylglycerol O-acyltransferase 1)
- PAK1 (p21 (RAC1) activated kinase 1)
- YY1 (YY1 transcription factor)
- AKT1 (AKT serine/threonine kinase 1)
- TYK2 (tyrosine kinase 2)
- KRT18 (keratin 18)
- FOXO1 (forkhead box O1)
- CDC25C (cell division cycle 25C)
- FCRL6 (Fc receptor like 6)
- CDKN1B (cyclin dependent kinase inhibitor 1B)
- IFNAR1 (interferon alpha and beta receptor subunit 1)
- CSNK1A1 (casein kinase 1 alpha 1)
- CHEK2 (checkpoint kinase 2)
- PPARG (peroxisome proliferator activated receptor gamma)
- BAD (BCL2 associated agonist of cell death)
- ATF1 (activating transcription factor 1)
- TSC2 (TSC complex subunit 2)
- PRKRA (protein activator of interferon induced protein kinase EIF2AK2)
- NFKBIA (NFKB inhibitor alpha)
- GRIN2A (glutamate ionotropic receptor NMDA type subunit 2A)
- CHUK (component of inhibitor of nuclear factor kappa B kinase complex)
- CD1D (CD1d molecule)
- FOXO3 (forkhead box O3)
- IRF3 (interferon regulatory factor 3)
- CERT1 (ceramide transporter 1)
- MAPK3 (mitogen-activated protein kinase 3)
- PACS1 (phosphofurin acidic cluster sorting protein 1)
- PTBP1 (polypyrimidine tract binding protein 1)
- ILF3 (interleukin enhancer binding factor 3)
- PRKD1 (protein kinase D1)
- STMN1 (stathmin 1)
- TLR3 (toll like receptor 3)
- EIF2AK2 (eukaryotic translation initiation factor 2 alpha kinase 2)
- CREB1 (cAMP responsive element binding protein 1)
- MYD88 (MYD88 innate immune signal transduction adaptor)
- CDK1 (cyclin dependent kinase 1)
- MAPKAPK2 (MAPK activated protein kinase 2)
- USF1 (upstream transcription factor 1)
- IRF4 (interferon regulatory factor 4)
- F9 (coagulation factor IX)
- MECOM (MDS1 and EVI1 complex locus)
- RPS6 (ribosomal protein S6)
- SP1 (Sp1 transcription factor)
- TP53 (tumor protein p53)
- RIGI (RNA sensor RIG-I)
- RASA1 (RAS p21 protein activator 1)
- INSR (insulin receptor)
- TP53BP1 (tumor protein p53 binding protein 1)
- NBN (nibrin)
- CDKN1A (cyclin dependent kinase inhibitor 1A)
- CAMK2A (calcium/calmodulin dependent protein kinase II alpha)
- PLA2G4A (phospholipase A2 group IVA)
- MECP2 (methyl-CpG binding protein 2)
- MAPK14 (mitogen-activated protein kinase 14)
- ZC3HAV1 (zinc finger CCCH-type containing, antiviral 1)
- FRS2 (fibroblast growth factor receptor substrate 2)
- CREM (cAMP responsive element modulator)
- CCNE2 (cyclin E2)
- BTK (Bruton tyrosine kinase)
- VIM (vimentin)
- PRKAA1 (protein kinase AMP-activated catalytic subunit alpha 1)
- RELA (RELA proto-oncogene, NF-kB subunit)
- IGFBP6 (insulin like growth factor binding protein 6)
- EEF1D (eukaryotic translation elongation factor 1 delta)
- MAVS (mitochondrial antiviral signaling protein)
- CASQ1 (calsequestrin 1)
- NFKB1 (nuclear factor kappa B subunit 1)
- STING1 (stimulator of interferon response cGAMP interactor 1)
- CRTC2 (CREB regulated transcription coactivator 2)
- RUNX3 (RUNX family transcription factor 3)
- LCK (LCK proto-oncogene, Src family tyrosine kinase)
- STAT1 (signal transducer and activator of transcription 1)
- STAT3 (signal transducer and activator of transcription 3)
- LMNA (lamin A/C)
